Organism: Homo sapiens
Source: MSigDB 2026.2.Hs, GO biological process

Members (28):
ARHGEF2 BCL2L1 BMP5 BRCA1 CFLAR DDX3X FAIM FAIM2 FGA FGB FGG GPX1 GRINA GSK3B HMOX1 ICAM1 MIR221 MIR222 NOS3 PARK7 PEA15 RFFL RNF34 SCRT2 SERPINE1
SFRP2 TMBIM1 TNFAIP3

Gene list: GOBP_NEGATIVE_REGULATION_OF_EXTRINSIC_APOPTOTIC_SIGNALING_PATHWAY_VIA_DEATH_DOMAIN_RECEPTORS
negative regulation of extrinsic apoptotic signaling pathway via death domain receptors
Exact source: GO:1902042
